Factor: zip-4 (Transcription factor zip-4)
Species: Caenorhabditis elegans
Database: GTRD 18.06
Method: at least one ChIP-seq meta-cluster of the factor in the promoter, -1000 to +100 bp from the transcription start site

Bound genes (110):
- his-68 (Histone H2A)
- zip-2 (Transcription factor zip-2)
- egg-5 (Inactive protein-tyrosine phosphatase egg-5)
- F52D10.12 (ncRNA)
- Y53F4B.47 (ncRNA)
- F13A7.11 (Ubiquitinyl hydrolase 1)
- F58G1.12 (ncRNA)
- H41C03.3 (uncharacterized protein)
- K09F6.13 (Nuclear receptor domain-containing protein)
- rpl-3 (Large ribosomal subunit protein uL3)
- sls-2.4 (ncRNA)
- dnc-1 (Dynactin subunit 1;Dynein associated protein domain-containing protein)
- ZC21.10 (Rieske domain-containing protein)
- F59C6.19 (ncRNA)
- agef-1 (SEC7 domain-containing protein)
- K07D4.2 (GIY-YIG domain-containing protein)
- rab-14 (Ras-related protein Rab-14)
- nspc-17 (Nematode Specific Peptide family, group C)
- xbp-1 (X-box-binding protein 1)
- Y37B11A.3 (Citrate transport protein)
- C17C3.23 (ncRNA)
- C18A11.t1 (tRNA-Pro)
- eef-1A.2 (Elongation factor 1-alpha)
- alg-5 (Protein argonaute-2)
- mog-4 (putative pre-mRNA-splicing factor ATP-dependent RNA helicase mog-4)
- C56A3.4 (RING-type domain-containing protein)
- F17C11.11 (uncharacterized protein)
- irg-2 (Protein irg-2)
- mrp-2 (ABC-type glutathione-S-conjugate transporter)
- lin-9 (Protein lin-9)
- rrf-2 (RNA-directed RNA polymerase)
- M163.13 (ncRNA)
- cox-5B (COX5B-domain-containing protein)
- arp-1 (Actin)
- eelo-2 (Peptidase M3A/M3B catalytic domain-containing protein)
- C17H12.32 (ncRNA)
- M163.15 (ncRNA)
- nhx-5 (Sodium/hydrogen exchanger)
- F59C6.18 (FMRF-Like Peptide)
- sls-2.2 (ncRNA)
- snb-1 (Synaptobrevin-1)
- F37F2.4 (ncRNA)
- cap-2 (F-actin-capping protein subunit beta)
- 21ur-13616 (ncRNA)
- C49G7.10 (Anoctamin;Glycosyltransferase family 92 protein)
- F26E4.16 (ncRNA)
- xpa-1 (XPA C-terminal domain-containing protein)
- Y53F4B.54 (ncRNA)
- wwp-1 (E3 ubiquitin-protein ligase wwp-1)
- lsm-7 (U6 snRNA-associated Sm-like protein LSm7)
- C01B10.3 (Endonuclease/exonuclease/phosphatase family protein)
- spd-5 (Spindle-defective protein 5)
- C01A2.4 (Charged multivesicular body protein 2b)
- ess-2 (Splicing factor ESS-2)
- nipi-3 (Protein nipi-3)
- unc-116 (Kinesin heavy chain)
- F17C11.16 (pseudo)
- Y58A7A.5 (uncharacterized protein)
- abhd-5.2 (Abhydrolase domain-containing protein abhd-5.2)
- C18A11.1 (Activator of Hsp90 ATPase homolog 1-like protein)
- npp-14 (Nuclear pore complex protein 14)
- cebp-1 (CCAAT/enhancer-binding protein homolog 1)
- fbxa-150 (F-box domain-containing protein)
- his-67 (Histone H4)
- Y39B6A.43 (DUF4124 domain-containing protein;Ricin B-type lectin domain-containing protein)
- sls-2.1 (ncRNA)
- cel-1 (mRNA guanylyltransferase)
- F52D10.7 (ncRNA)
- C34C12.2 (Fibronectin type-III domain-containing protein)
- Y58A7A.3 (IBR domain-containing protein)
- C17H12.35 (ncRNA)
- gmps-1 (putative GMP synthase)
- Y65B4BR.10 (ncRNA)
- M163.12 (ncRNA)
- F42H10.2 (coiled-coil-helix-coiled-coil-helix domain-containing protein)
- frm-10 (FERM domain-containing protein 8)
- ftt-2 (14-3-3 domain-containing protein;14-3-3-like protein 2)
- Y105C5A.1272 (EAL domain-containing protein)
- C18A11.13 (ncRNA)
- gldi-2 (EGF-like domain-containing protein)
- F26E4.14 (ncRNA)
- R74.7 (Putative tRNA (cytidine(32)/guanosine(34)-2'-O)-methyltransferase)
- Y38H6C.9 (DUF38 domain-containing protein)
- cmtr-1 (Cap-specific mRNA (nucleoside-2'-O-)-methyltransferase 1)
- eel-1 (HECT-type E3 ubiquitin transferase)
- npp-6 (NUP160 middle TPR domain-containing protein)
- F58G1.11 (ncRNA)
- C56A3.5 (Leucine-rich repeat-containing protein)
- smc-6 (Structural maintenance of chromosomes protein 6 homolog smc-6)
- C30E1.9 (ncRNA)
- C06B3.7 (uncharacterized protein)
- F59C6.15 (ncRNA)
- plrg-1 (Pleiotropic regulator 1)
- fbxa-3 (F-box domain-containing protein)
- F37F2.2 (putative signal recognition particle 19 kDa protein)
- tbb-2 (Tubulin beta-2 chain)
- rpa-2 (Replication protein A C-terminal domain-containing protein)
- 21ur-12798 (ncRNA)
- W05B2.8 (ncRNA)
- K09F6.10 (DNA-directed DNA polymerase)
- F13A7.12 (Methyltransferase FkbM domain-containing protein)
- cnk-1 (Connector enhancer of kinase suppressor of ras)
- Y105C5A.1268 (Transposase)
- C06B3.6 (DUF3444 domain-containing protein)
- sup-6 (ncRNA)
- pelo-1 (Protein pelota homolog)
- F53B2.8 (Coiled-coil domain-containing protein 86)
- C17C3.22 (ncRNA)
- fbxc-19 (F-box domain-containing protein)
- mtcu-2 (Protein MTO1 homolog, mitochondrial)
